AT4G01930
Arabidopsis thaliana, AGRIS AtRegNet

Confirmed direct targets, activated, PMID 15722463 (1):
- STK (K-box region and MADS-box transcription factor family protein)
